polycystic kidney disease
Rattus norvegicus, Alliance of Genome Resources disease annotations

A cystic kidney disease that is characterized by the growth of fluid-filled cysts in the kidneys that reduces kidney function and may lead to kidney failure.

Identifier: DOID:0080322
Synonyms: polycystic kidney; polycystic kidney diseases; polycystic kidneys; polycystic renal disease; polycystic renal diseases
Parent terms: is a cystic kidney disease; is a Multiple Abnormalities
Child terms with annotated genes: Meckel syndrome 1 (1); Meckel syndrome 2 (1); Meckel syndrome 3 (1); Meckel syndrome 4 (1); Meckel syndrome 5 (1); Meckel syndrome 6 (1); Meckel syndrome 13 (1); autosomal recessive polycystic kidney disease (30); autosomal dominant polycystic kidney disease (43)
Evidence codes: IAGP association of genotype and phenotype; IDA direct assay; IEA electronic annotation; IEP expression pattern; IMP mutant phenotype

Associated genes (41):
- Agt (angiotensinogen): implicated, IDA PMID:20798958
- Anks6 (ankyrin repeat and sterile alpha motif domain containing 6): implicated, IMP (Anks6<PKD>) PMID:21119215; IAGP (Anks6<PKD>) PMID:7933831; IAGP PMID:16207829; 2 more
- Atf1 (activating transcription factor 1): marker, IEP PMID:19924104
- Becn1 (beclin 1): marker, IEP PMID:21270095
- Bglap (bone gamma-carboxyglutamate protein): marker, IEP PMID:12376805
- C9 (complement C9): marker, IEP PMID:24494798
- Cfb (complement factor B): marker, IEP PMID:24494798
- Ctsb (cathepsin B): marker, IEP PMID:8840269
- Ctsh (cathepsin H): marker, IEP PMID:8840269
- Dll4 (delta like canonical Notch ligand 4): marker, IEP PMID:32685025
- Epas1 (endothelial PAS domain protein 1): marker, IEP PMID:17322369
- Ganab (glucosidase II alpha subunit): implicated via orthology, IEA based on GANAB (Hsa)
- Gnas (GNAS complex locus): marker, IEP PMID:28543567
- Gpbar1 (G protein-coupled bile acid receptor 1): marker, IEP PMID:28543567
- Hdac6 (histone deacetylase 6): implicated, IMP PMID:24434010
- Hif1a (hypoxia inducible factor 1 subunit alpha): marker, IEP PMID:17322369
- Hsd17b12 (hydroxysteroid (17-beta) dehydrogenase 12): implicated via orthology, IEA based on IFA38 (Sce)
- Hsd17b3 (hydroxysteroid (17-beta) dehydrogenase 3): implicated via orthology, IEA based on IFA38 (Sce)
- Hsdl1 (hydroxysteroid dehydrogenase like 1): implicated via orthology, IEA based on IFA38 (Sce)
- Ift172 (intraflagellar transport 172): implicated via orthology, IEA based on ift172 (Dre)
- Kif3a (kinesin family member 3a): implicated via orthology, IEA based on Kif3a (Mmu)
- Mtor (mechanistic target of rapamycin kinase): marker, IEP PMID:22160773
- Myc (MYC proto-oncogene, bHLH transcription factor): marker, IEP PMID:21119215
- Nos3 (nitric oxide synthase 3): marker, IEP PMID:12675853
- Nppb (natriuretic peptide B): implicated, IDA PMID:28416225
- Pkd1 (polycystin 1, transient receptor potential channel interacting): implicated, IAGP PMID:11913782
- Pkd2 (polycystin 2, transient receptor potential cation channel): implicated via orthology, IEA based on PKD2 (Hsa), pkd2 (Dre)
- Pkhd1 (PKHD1 ciliary IPT domain containing fibrocystin/polyductin): implicated, IAGP PMID:10803363; IAGP PMID:11135065
- Pla2g4a (phospholipase A2 group 4A): marker, IEP PMID:12490538
- Pparg (peroxisome proliferator-activated receptor gamma): implicated, IDA PMID:21147840
- Ptgs1 (prostaglandin-endoperoxide synthase 1): marker, IEP PMID:17537981
- Ptgs2 (prostaglandin-endoperoxide synthase 2): implicated, IMP PMID:17537981
- Ptma (prothymosin alpha): implicated via orthology, IEA based on Ptma (Mmu)
- Ptmal3 (prothymosin alpha like 3): implicated via orthology, IEA based on Ptma (Mmu)
- Ptmal5 (prothymosin alpha like 5): implicated via orthology, IEA based on Ptma (Mmu)
- Sod1 (superoxide dismutase 1): marker, IEP PMID:23006058
- Stam (signal transducing adaptor molecule): implicated via orthology, IEA based on stam-1 (Cel)
- Stam2 (signal transducing adaptor molecule 2): implicated via orthology, IEA based on stam-1 (Cel)
- Tnc (tenascin C): marker, IEP PMID:15565633
- Tulp3 (TUB like protein 3): implicated via orthology, IEA based on Tulp3 (Mmu)
- Xylt2 (xylosyltransferase 2): implicated via orthology, IEA based on Xylt2 (Mmu)

Further genes annotated to more specific terms (62):
- Ace (angiotensin I converting enzyme)
- Akt1 (AKT serine/threonine kinase 1)
- Alg5 (ALG5, dolichyl-phosphate beta-glucosyltransferase)
- Alg9 (ALG9, alpha-1,2-mannosyltransferase)
- Angpt2 (angiopoietin 2)
- Aqp1 (aquaporin 1)
- Arl3 (ARF like GTPase 3)
- Bicc1 (BicC family RNA binding protein 1)
- C3 (complement C3)
- Cc2d2a (coiled-coil and C2 domain containing 2A)
- Cd14 (CD14 molecule)
- Cdc25a (cell division cycle 25A)
- Cdkn1a (cyclin-dependent kinase inhibitor 1A)
- Cep290 (centrosomal protein 290)
- Cftr (CF transmembrane conductance regulator)
- Cyp4a1 (cytochrome P450, family 4, subfamily a, polypeptide 1)
- Cyp4a2 (cytochrome P450, family 4, subfamily a, polypeptide 2)
- Cyp4a3 (cytochrome P450, family 4, subfamily a, polypeptide 3)
- Cyp4a8 (cytochrome P450, family 4, subfamily a, polypeptide 8)
- Cys1 (cystin 1)
- Dnaaf1 (dynein, axonemal, assembly factor 1)
- Dnajb11 (DnaJ heat shock protein family (Hsp40) member B11)
- Dzip1l (DAZ interacting zinc finger protein 1-like)
- Edn1 (endothelin 1)
- Eln (elastin)
- Flnc (filamin C)
- Fos (Fos proto-oncogene, AP-1 transcription factor subunit)
- Gfer (growth factor, augmenter of liver regeneration)
- Ift140 (intraflagellar transport 140)
- Ift88 (intraflagellar transport 88)
- Il1rn (interleukin 1 receptor antagonist)
- Itga8 (integrin subunit alpha 8)
- Kif28 (kinesin family member 28)
- Lats1 (large tumor suppressor kinase 1)
- Lcn2 (lipocalin 2)
- Lrp2 (LDL receptor related protein 2)
- Lrp5 (LDL receptor related protein 5)
- Mks1 (MKS transition zone complex subunit 1)
- Mmp1 (matrix metallopeptidase 1)
- Mmp1b (matrix metallopeptidase 1b (interstitial collagenase))
- Mmp9 (matrix metallopeptidase 9)
- Nek1 (NIMA-related kinase 1)
- Nek8 (NIMA-related kinase 8)
- Nphp3 (nephrocystin 3)
- Panx1 (Pannexin 1)
- Pik3ca (phosphatidylinositol-4,5-bisphosphate 3-kinase, catalytic subunit alpha)
- Pitx2 (paired-like homeodomain 2)
- Pkd1l3 (polycystin 1 like 3, transient receptor potential channel interacting)
- Pkd2l1 (polycystin 2 like 1, transient receptor potential cation channel)
- Pkd2l2 (polycystin 2 like 2, transient receptor potential cation channel)
- Rpgrip1l (Rpgrip1-like)
- Rps6kb1 (ribosomal protein S6 kinase B1)
- Sclt1 (sodium channel and clathrin linker 1)
- Serping1 (serpin family G member 1)
- Slc34a1 (solute carrier family 34 member 1)
- Slc4a2 (solute carrier family 4 member 2)
- Spp1 (secreted phosphoprotein 1)
- Stat6 (signal transducer and activator of transcription 6)
- Tmem107 (transmembrane protein 107)
- Tmem216 (transmembrane protein 216)
- Tmem67 (transmembrane protein 67)
- Tsc1 (TSC complex subunit 1)
